# congenital stationary night blindness 1G

Organism: Drosophila melanogaster
Source: Alliance of Genome Resources disease annotations
Evidence codes: IEA electronic annotation

A congenital stationary night blindness characterized by autosomal recessive inheritance that has material basis in homozygous mutation in the GNAT1 gene on chromosome 3p21.

Associated genes (1):
- Galphai (G protein alpha subunit i): implicated via orthology, IEA based on GNAT1 (Hsa)

Identifier: DOID:0110714
Synonyms: congenital stationary night blindness type 1G; CSNB1G
Parent terms: is a congenital stationary night blindness; is a autosomal recessive disease
